Therapeutic Target Database, discontinued target

Drugs by highest clinical status
Discontinued in Phase 1: INOC-002 (inhibitor)


Target: Phosphoric monoester hydrolase (PMH)
